Organism: Arabidopsis thaliana
Source: Gene Ontology annotations
Aspect: biological process
Evidence codes: IBA biological aspect of ancestor; IC inferred by curator; IDA direct assay; IEA electronic annotation; IMP mutant phenotype

Genes annotated directly (13):
- SKOR (STELAR K+ outward rectifier): acts upstream of or within, IDA PMID:9741629; IMP PMID:9741629 | involved in, IEA
- KT1: acts upstream of or within, IMP PMID:20413648; IC PMID:8798465; IC PMID:9477572 | involved in, IEA
- HKT1 (high-affinity K+ transporter 1): acts upstream of or within, IMP PMID:16359386 | involved in, IEA
- GLR1.1 (glutamate receptor 1.1): involved in, IDA PMID:18625242
- TRH1: acts upstream of or within, IC PMID:11158535
- AT1G53760 (K+-H+ exchange-like protein): involved in, IBA
- KEA2 (K+ efflux antiporter 2): acts upstream of or within, IDA PMID:22551943 | involved in, IDA (occurs in chloroplast inner membrane) PMID:33111995; IEA; IBA
- KUP7 (K+ uptake permease 7): acts upstream of or within, IMP PMID:26851373
- AT3G46960 (RNA helicase, ATP-dependent, SK12/DOB1 protein): acts upstream of or within, IMP PMID:21535471
- KT2: acts upstream of or within, IC PMID:11500563
- KEA1 (K+ efflux antiporter 1): involved in, IDA (occurs in chloroplast inner membrane) PMID:33111995; IEA; IBA
- KEA3 (K+ efflux antiporter 3): involved in, IEA; IBA
- HAK5 (high affinity K+ transporter 5): acts upstream of or within, IMP PMID:30760559

Genes annotated directly: involved in, IEA (17):
AT5G02940, AT5G43745, AT5G49960, cemA, CNGC14, CNGC15, CNGC17, CNGC6, CNGC7, CNGC9, GORK, KAT1, KAT2, KAT3, KT2/3, KT5, SPIK

Further genes annotated to more specific terms (40):
- ANNAT1 (annexin 1)
- AT1G60160
- AT4G31040 (CemA-like proton extrusion protein-like protein)
- AT5G14880
- ATCHX13 (Cation/hydrogen exchanger family protein)
- CAX11 (cation exchanger 11)
- CAX9 (cation exchanger 9)
- CCC1 (cation-chloride co-transporter 1)
- CHX14 (cation/hydrogen exchanger 14)
- CHX21 (cation/H+ exchanger 21)
- CHX23 (cation/H+ exchanger 23)
- CIPK23 (CBL-interacting protein kinase 23)
- CNGC1 (cyclic nucleotide gated channel 1)
- DND1 (Cyclic nucleotide-regulated ion channel family protein)
- KCO1
- KCO2 (Ca2+ activated outward rectifying K+ channel 2)
- KCO3 (Ca2+ activated outward rectifying K+ channel 3)
- KCO5 (Ca2+ activated outward rectifying K+ channel 5)
- KCO6 (Ca2+ activated outward rectifying K+ channel 6)
- KEA4 (K+ efflux antiporter 4)
- KEA5 (K+ efflux antiporter 5)
- KEA6 (K+ efflux antiporter 6)
- KUP10 (K+ uptake permease 10)
- KUP11 (K+ uptake permease 11)
- KUP3 (K+ uptake transporter 3)
- KUP5 (K+ uptake permease 5)
- KUP6 (K+ uptake permease 6)
- KUP9 (K+ uptake permease 9)
- NHX1 (Na+/H+ exchanger 1)
- NHX2 (sodium hydrogen exchanger 2)
- NHX3 (Na+/H+ (sodium hydrogen) exchanger 3)
- NHX4 (sodium hydrogen exchanger 4)
- NHX5 (sodium hydrogen exchanger 5)
- NHX6 (Na+/H+ antiporter 6)
- NHX8 (Na+/H+ exchanger 8)
- NRT1.5 (nitrate transporter 1.5)
- SOS1 (sodium proton exchanger, putative (NHX7) (SOS1))
- TPK4
- ZIF1 (zinc induced facilitator 1)
- ZIFL1 (zinc induced facilitator-like 1)

GO term: potassium ion transport
The directed movement of potassium ions (K+) into, out of or within a cell, or between cells, by means of some agent such as a transporter or pore.
Identifier: GO:0006813
Synonyms: cellular potassium ion transport
Parent terms: is a metal ion transport
Child terms with annotated genes: potassium ion transmembrane transport (65)
